Organism: Aspergillus nidulans FGSC A4
Source: Gene Ontology annotations
Aspect: molecular function
Evidence codes: IBA biological aspect of ancestor; IEA electronic annotation

Genes annotated directly (1):
- ANIA_10010 (decapping enzyme complex catalytic subunit DCP2): enables, IBA; IEA

GO term: 5'-(N(7)-methylguanosine 5'-triphospho)-[mRNA] hydrolase activity
Catalysis of the reaction: a 5'-end (N7-methyl 5'-triphosphoguanosine)-ribonucleoside in mRNA + H2O = a 5'-end phospho-ribonucleoside in mRNA + N7-methyl-GDP + H+.
Identifier: GO:0140933
Synonyms: m(7)GpppN-mRNA hydrolase activity
Parent terms: is a pyrophosphatase activity
